TEAD1 (TEA domain transcription factor 1)
Homo sapiens, ChEA3 tissue library, heart

Content: genes co-expressed with the factor in samples of this tissue

Co-expressed genes (300):
NR2C2, ZFR, SLC38A1, UBE4A, SEC24B, SERTAD2, PALS1, SYNJ1, MARCHF6, BICRAL, LATS1, TMEM131, GUF1, ITCH, CAPN7, RNF111, AKAP11, LIN54, KLHDC10, MED1, ICE1, FBXO34, DPP8, RIMOC1, EPC2,
IBTK, OTUD4, ENTPD5, FOXJ3, ZMYM5, ZNF621, ZNF623, OGT, TMEM184C, N4BP1, ZNF776, PRMT3, NEK1, MTRF1, VEZF1, TNRC6A, GIT2, HIVEP1, YIPF6, RP11-835E18.4, ZNF507, RNF38, WWC2, DCAF17, BRD10,
SH3GLB1, CNOT4, ARMC8, TMED8, TNKS, STAM2, MIA3, ZBTB6, ATP11B, RPRD2, HEATR6, SETD2, ZNF318, ARFGEF2, CAMSAP2, SYNRG, VEZT, ERI2, USP38, RFX7, PDZD8, APC, ZKSCAN8, SCAF11, KIAA1143,
MTMR9, WDR20, ZFC3H1, ZNF532, IPO7, ZFYVE9, SLC30A6, ZDHHC17, BLTP3B, BPNT2, RBAK, DCTN4, ATF2, ZHX1, MTNAP1, RUFY2, RBSN, STX7, WDR5B, SPG11, MAP3K2, TJP1, MED23, ZCCHC14, EIF4G2,
MYSM1, EMSY, NUP153, COG3, NBN, AGFG1, AP4E1, ZFP91, BTBD7, ARHGAP21, NCBP1, POLR3B, PJA2, ABI2, FAM120B, MTPAP, SECISBP2L, DDHD2, TENT2, KMT5B, RCOR1, DNAJC16, ZCCHC4, SP1, INTS2,
CCNT2, ANO6, CGGBP1, PRDM10, NAPEPLD, ATE1, UFL1, KIF1B, GCFC2, ZNHIT6, HECTD1, FKTN, MAPK1, GPATCH8, PIK3CA, TSTD2, MBTPS2, ANKRD17, SON, USP25, ULK2, TLK1, ALS2, SNRNP48, WDR35,
ATXN2, NCOA2, TTC17, LCLAT1, RELCH, SCYL3, PURB, MAP4K3, KRIT1, SEC23IP, PIK3R4, BLZF1, AVIL, GEN1, IPO8, EXOC8, GNPDA2, JMY, MPHOSPH9, STAG1, RAPGEF2, NIPBL, ZNF480, KTN1, KPNA4,
OGA, ZNF518B, NPHP3, UBN2, RCBTB1, MED17, KANSL1, ARFGEF1, MSL2, BMPR1A, TCEANC2, ATXN1, FAN1, USP32, LMBR1, NADK2, DYRK1A, SLC35D1, RSPH3, CUL2, ALG9, TRAPPC6B, SENP5, SCAF8, ATF7IP,
FHIP2A, EXOC1, USP7, KIF3A, COX15, ZNF33A, DESI2, ICE2, CDK13, ZYG11B, UTP14C, ARMC1, RBM33, SEPSECS, LNPK, YME1L1, SPIRE1, APPL2, GOPC, MLH3, ZFX, ABRAXAS2, BAZ1B, ZNF35, MLLT10,
DNAJC13, LCA5L, ZNF644, WAPL, TRMT13, MKLN1, CTD-2010I16.1, ASXL2, BTRC, AKAP10, ZNF12, MOB1B, FAIM, MPDZ, C5orf22, QSER1, PHAF1, HIPK1, CEP104, ANGEL2, MED14, ERC1, KBTBD2, ZBTB26, PEX13,
FBXO28, DCLRE1A, LANCL1, TSSK4, NHLRC3, SPIN1, RAD1, USP8, MAPK8, PTPN14, MASP2, MRTFB, PRKAB2, TPP2, IREB2, TAF2, PPP3R1, KATNAL1, RP11-244H3.4, AREL1, NAPB, RBL1, WASL, ZNF17, FARP2,
XPO7, AP5M1, EXOC5, ELF2, FBXW2, ARL14EP, KLHL20, WNK1, SACM1L, PPP4R3A, PIGN, AC125232.1, TUT4, CCDC6, GPALPP1, BAG5, ARHGAP32, SOS2, ZNF510, ROR1, DDX6, ASF1A, RAPGEF6, NR1D2, PHF20
